Organism: Homo sapiens
Source: Gene Ontology annotations
Aspect: biological process
Evidence codes: IDA direct assay; TAS traceable author statement

Genes annotated directly (4):
- CYP4F3 (cytochrome P450 family 4 subfamily F member 3): involved in, IDA PMID:15364545; IDA PMID:18577768
- CYP4F11 (cytochrome P450 family 4 subfamily F member 11): involved in, IDA PMID:15364545
- CYP2U1 (cytochrome P450 family 2 subfamily U member 1): involved in, IDA PMID:24563460; TAS
- CYP4F2 (cytochrome P450 family 4 subfamily F member 2): involved in, IDA PMID:9799565; TAS

Genes annotated directly: involved in, TAS (7):
CYP1B1 CYP2C8 CYP4A11 CYP2C9 CYP1A1 CYP1A2 CYP2C19

Shown not to apply (1):
- CYP4A22 (cytochrome P450 family 4 subfamily A member 22): involved in, IDA PMID:10860550

GO term: omega-hydroxylase P450 pathway
The chemical reactions and pathways by which arachidonic acid is converted to other compounds initially by omega-hydroxylation.
Identifier: GO:0097267
Synonyms: P450 omega-hydroxylase pathway
Parent terms: is a arachidonate metabolic process
